microcephaly, short stature, and limb abnormalities
Rattus norvegicus, Alliance of Genome Resources disease annotations

An osteochondrodysplasia that is characterized by intrauterine growth retardation, microcephaly, variable short stature, and limb abnormalities mainly affecting the upper limb and radial ray and that has material basis in homozygous or compound heterozygous mutation in the DONSON gene on chromosome 21q22. Biallelic mutation in the DONSON gene can also cause microcephaly-micromelia syndrome, a more severe disorder that usually results in intrauterine or perinatal death.

Identifier: DOID:0081431
Synonyms: DONSON-related microcephaly-short stature-limb abnormalities spectrum; MISSLA
Parent terms: is a autosomal recessive disease; is a osteochondrodysplasia; is a Musculoskeletal Abnormalities
Evidence codes: IEA electronic annotation

Associated genes (1):
- Donson (DNA replication fork stabilization factor DONSON): implicated via orthology, IEA based on DONSON (Hsa)
